# GATA4 human tf ARCHS4 coexpression

Organism: Homo sapiens
Source: Enrichr library ARCHS4 TFs Coexp
Set type: genes whose expression correlates most with the named gene across public RNA-seq samples
Resource: http://amp.pharm.mssm.edu/archs4

Genes (298):
ABCA1, AC009237.8, ACSM3, ADCY10, AFP, AGPAT1, ALKBH4, ALPK2, ALPK3, AMHR2, ANHX, ANKRD1, AP000344.4, APOA1, APOA2, AQP11, ARHGAP42, ARMCX4, ARSL, ASH2L, ATP7B, ATP8B5P, AXDND1, B4GALT3, B4GALT4,
BAMBI, BCAR1, BCAT2, BEX1, BMP2, CAMSAP3, CBX3P2, CCDC141, CCDC183, CCDC68, CCKBR, CD99, CER1, CFI, CGNL1, CHAD, CHST4, CITED1, CLDN19, CLEC18C, CLEC4M, CLUL1, CMC4, COL18A1, COL2A1,
CORO2A, CTD-2545M3.6, CTD-3145H4.1, CTSV, CYCSP35, CYMP, CYP11A1, CYP26A1, DACT2, DAZL, DCAF8L2, DCP1B, DMRT1, DNAJB5, DOK4, DPF3, DUSP9, EEFSEC, EIF4A2P1, ELOVL2, EMC10, EPB41L5, ERBB4, ETNK2, FAM153B,
FAM184A, FATE1, FDXR, FGFR4, FHDC1, FHOD3, FOLH1B, FOXK2, FRAS1, FZD5, GATA5, GATA6, GATM, GEMIN5, GLUD2, GMFB, GOT2, GPC3, GPRC5C, GRPR, GSC, GTF2H4, GTF2IP4, HAND2, HAS2,
HCN4, HERC5, HMGCS2, HNF1B, HNF4A, HOXD4, HRC, HSPB7, IDH1, IL11RA, INHA, INHBB, ITGA8, JAM2, JCAD, KAZALD1, KCNA4, KCTD12, KHNYN, KIAA1210, KIF26B, LAMA1, LAMB1, LAPTM4B, LEFTY1,
LEFTY2, LGR4, LIMS2, LRIG3, LRRC10, LRRN4, LUZP4, MAFF, MAGEB1, MAGEB17, MAGEF1, MAMLD1, MANEA, MANF, MARCKSL1, MATN3, MATR3, MCC, MERTK, MGARP, MGST2, MIMS1, MMP15, MRFAP1, MTHFD1L,
MTND2P9, MYBPC3, MYH6, MYL3, MYL4, MYL7, MYOCD, MYOZ2, MYZAP, NAA60, NAB2, NEBL, NKX2-5, NOSTRIN, NPPA, NPPB, NRK, NTAN1, NUDT11, NUDT4, OBSL1, OLA1P1, OPN3, P3H2, P4HA1,
PALM2AKAP2, PAPSS1, PCSK6, PDIA5, PDXP, PFN1P10, PGAM1P2, PGM5, PHF24, PKP2, PLA2G12B, PLAAT1, PLAAT5, PLAC1, PLEKHA7, PLEKHH2, PLN, PLXNC1, PNMA6A, POPDC1, POPDC2, PPIAP20, PPM1E, PPP1R13B, PRDX4,
PRDX6, PRKAB2, PRND, PROS1, PRSS35, PSMG2, PTCHD3P1, PTGR1, RAB17, RASL12, RBBP7, REEP6, RHOBTB3, RIC8A, RNASE4, RNF215, ROR2, RP1-102G20.4, RP1-206D15.5, RP11-142C4.4, RP11-392E22.5, RP11-392E22.9, RP11-403F21.4, RP11-415I12.2, RP11-758I14.3,
RP11-903H12.5, RP4-580O19.2, RP5-862P8.2, RTKN, RTL9, SCN5A, SEMA3E, SERPINA5, SERPINF1, SESN1, SHROOM2, SIGMAR1, SIPA1L2, SIX5, SLC17A3, SLC2A14, SLC2A3, SLC41A1, SLC52A3, SLC5A9, SLC9C2, SLCO2A1, SMAD6, SMARCA1, SMARCE1P1,
SMIM10, SMLR1, SNTA1, SOX17, SPG7, SRBD1, ST13, STAU1, STK33P1, SUSD3, TAFA4, TBX20, TCEA3, TCTN3, TECRL, TGIF2, TJP2, TLDC2, TMEM115, TMEM123, TMEM225, TMEM245, TMEM41A, TMEM92, TNNI3,
TNNT2, TRIM50, TSPAN9, TTC23, TVP23A, TXNDC12, TXNRD3, TYRO3, UCMA, USP13, USP40, USP50, VPS35, VTN, WNT6, YEATS2, YPEL2, ZFAND5, ZNF239, ZNF571, ZNF572, ZNF707, ZNF77
